Compounds and their targets, Probes & Drugs
Organism: Homo sapiens
Each line gives the genes, then the name.

FDFT1 (cellular pActivity 5.54) -> PD216526
FDFT1 (cellular pActivity 5.54) -> PD216527
FDFT1 (cellular pActivity 5.64) -> PD216530
FDFT1 (cellular pActivity 5.7) -> PD216528
FDFT1 (cellular pActivity 5.72) -> PD216529
FDFT1 (cellular pActivity 5.74) -> PD216533
FDFT1 (cellular pActivity 6.05) -> PD216537
FDFT1 (inhibitor; biochemical pActivity 10.05) -> PMID7966163C6d
FDFT1 (inhibitor; biochemical pActivity 10.15) -> PMID7966163C4e
FDFT1 (inhibitor; biochemical pActivity 10.22) -> PMID7966163C6g
FDFT1 (inhibitor; biochemical pActivity 10.3) -> PMID7473541C19
FDFT1 (inhibitor; biochemical pActivity 11.4) -> PMID7473541C21
FDFT1 (inhibitor; biochemical pActivity 4.75) -> PMID20299227C12
FDFT1 (inhibitor; biochemical pActivity 4.93) -> PMID19191557C19
FDFT1 (inhibitor; biochemical pActivity 5.16) -> PMID18754614C7
FDFT1 (inhibitor; biochemical pActivity 5.16) -> PMID18754614C4
FDFT1 (inhibitor; biochemical pActivity 5.22) -> PMID18754614C17
FDFT1 (inhibitor; biochemical pActivity 5.3) -> PMID18754614C10
FDFT1 (inhibitor; biochemical pActivity 5.3) -> PD048263
FDFT1 (inhibitor; biochemical pActivity 5.3) -> compound 5 [PMID: 18754614]
FDFT1 (inhibitor; biochemical pActivity 5.4) -> PMID18754614C18
FDFT1 (inhibitor; biochemical pActivity 5.43) -> PMID19191557C14
FDFT1 (inhibitor; biochemical pActivity 5.43) -> PMID20299227C20
FDFT1 (inhibitor; biochemical pActivity 5.52) -> PMID18754614C19
FDFT1 (inhibitor; biochemical pActivity 5.7) -> PD046470
FDFT1 (inhibitor; biochemical pActivity 5.7) -> PMID18754614C8
FDFT1 (inhibitor; biochemical pActivity 6.0) -> PMID18754614C9
FDFT1 (inhibitor; biochemical pActivity 6.08) -> compound 1 [PMID: 8496942]
FDFT1 (inhibitor; biochemical pActivity 6.12) -> L-731128
FDFT1 (inhibitor; biochemical pActivity 6.28) -> BPH-830
FDFT1 (inhibitor; biochemical pActivity 6.28) -> PMID19456099C13
FDFT1 (inhibitor; biochemical pActivity 6.52) -> PMID19456099C15
FDFT1 (inhibitor; biochemical pActivity 6.58) -> L-731120
FDFT1 (inhibitor; biochemical pActivity 6.62) -> PMID9871507C14
FDFT1 (inhibitor; biochemical pActivity 6.7) -> PD052848
FDFT1 (inhibitor; biochemical pActivity 6.89) -> CP-294838
FDFT1 (inhibitor; biochemical pActivity 6.89; drug target) -> LAPAQUISTAT ACETATE
FDFT1 (inhibitor; biochemical pActivity 6.9) -> PD049440
FDFT1 (inhibitor; biochemical pActivity 6.92) -> PD049126
FDFT1 (inhibitor; biochemical pActivity 7.2) -> YM-75440
